Set: hsa-miR-523
Species: Homo sapiens
Database: Harmonizome dataset TargetScan Predicted Nonconserved microRNA Targets
Description: microRNA 523. microRNAs (miRNAs) are short (20-24 nt) non-coding RNAs that are involved in post-transcriptional regulation of gene expression in multicellular organisms by affecting both the stability and translation of mRNAs. miRNAs are transcribed by RNA polymerase II as part of capped and polyadenylated primary transcripts (pri-miRNAs) that can be either protein-coding or non-coding. The primary transcript is cleaved by the Drosha ribonuclease III enzyme to produce an approximately 70-nt stem-loop precursor miRNA (pre-miRNA), which is further cleaved by the cytoplasmic Dicer ribonuclease to generate the mature miRNA and antisense miRNA star (miRNA*) products. The mature miRNA is incorporated into a RNA-induced silencing complex (RISC), which recognizes target mRNAs through imperfect base pairing with the miRNA and most commonly results in translational inhibition or destabilization of the target mRNA. The RefSeq represents the predicted microRNA stem-loop. [provided by RefSeq, Sep 2009] (NCBI Entrez Gene Database, 574471)
Link: http://www.targetscan.org/cgi-bin/targetscan/vert_70/targetscan.cgi?mirg=hsa-miR-523
Set type: microRNA
Association: target gene-microRNA associations predicted using nonconserved miRNA seed sequences
Measurement: association by computational motif search

Genes (13):
TEKT4, IL36G, TMEM107, MAFB, PIK3CD, DHCR7, FLT4, SF1, ARL6IP1, STK40, LRRC45, PRICKLE4, DHRS13
